# ICD10:K90

Organism: Homo sapiens
Source: DISEASES (Jensen lab), knowledge channel; confidence from 1 to 5

Genes annotated directly (2):
- HLA-DQA1 (major histocompatibility complex, class II, DQ alpha 1): confidence 5, MedlinePlus
- HLA-DQB1 (major histocompatibility complex, class II, DQ beta 1): confidence 5, MedlinePlus
